# ZNF80 (zinc finger protein 80)

Organism: Homo sapiens
Source: ChEA3 tissue library, colon
Content: genes co-expressed with the factor in samples of this tissue

Co-expressed genes (300):
ODAD1, FER1L5, LMNTD1, BCORP1, ZC3H10, AC002429.5, HMGN2P46, POLR1HASP, PGAM1P5, RP11-167N24.3, LASP1NB, ZNF566, TAC4, API5P2, AC093642.5, TUNAR, SLC71A3P, AC129778.2, ZNF345, RP3-454G6.2, PKD2L2, DUSP19, OAZ3, RP3-370M22.8, ADAMTS7P4,
ANKRD20A5P, RPL12P14, DNAJB13, AC005281.1, METTL21EP, RTL1, RPL23AP11, ACVR2A, FAM161B, TTC6, ZNF525, CARD14, AAMDC, GFAP, VMA12, SEPTIN14P19, INSL6, RP11-480I12.9, MBL1P, BEAN1, RP11-15H20.8, SPDYE15, RPS10P14, MAP3K15, SERTAD4BP,
SYT16, LINC00680, RGS9, GRM5, CHMP1B2P, RP11-529H20.3, RP11-52B19.10, ZNF570, DGKK, HNRNPA1P7, ZNF154, TMC3, RP11-844P9.2, FAM153A, HEATR4, FBXO24, RP11-755J8.1, RP11-507M3.1, RP1-274L7.4, RPS4XP16, TPH1, ACSM5P1, NUDT7, ACYP2, RBFOX1,
CCDC175, RP11-113D6.10, LRRC74BNL, YWHAEP7, ATP8A2P1, ABCB5, ADAD2, ZNF385C, CPHL1P, ERICH3, CCDC180, RP11-83J16.3, OR7E12P, RPL23AP32, LRRC37BP1, ZNF839, RP3-449O17.1, DTWD1, CTXND1, RP11-15B24.5, GS1-114I9.3, LLNLF-187D8.1, SCN1A, AC005154.7, CH17-13I23.3,
ZNF813, RP11-260N14.1, SLC47A1, AC092573.2, TMEM191C, AC007326.1, FAAP24, RP11-504P24.3, RP11-74C1.2, BP-2189O9.2, ARSLP1, ZFP90, KCNC2, NACA4P, TPTE2P5, RP11-986G18.3, GXYLT1P4, DAAM1, NSUN6, C1QTNF9, RP11-252A24.2, ZNF605, LMAN1L, GPR37L1, RP11-726G1.1,
AC007875.2, MED11, GOLGA2P11, MDS2, EPS15P1, LMLN, CC2D2B, SLC9B1, SETMAR, RP11-526A4.1, RP5-1173I20.1, GRM3, RP11-574E24.3, IK, RP11-104G3.2, TEN1-CDK3, ANKRD62, LDC1P, CTD-2311M21.2, ANOS2P, ZNF705EP, CDH9, MLIP, AKR1C8, TSGA13,
RP1-37E16.12, RPL7AP8, RPL7P60, FADS2B, CTD-2194F4.2, HNRNPA1P76, RP11-64C12.3, SYNPO2L, RP11-244E17.1, AMZ1, TMEM231, EIF4BP5, EIF4ENIF1, GCSHP3, ENPP7P8, PSPC1P1, SMIM2, ZNF253, RP4-809F18.1, RP11-209A2.1, CEP164P1, SLC25A34, CDC20B, RPL23AP87, AC006115.6,
EXO5, CCDC200, LRRC37A11P, KRT18P60, AC244489.1, RHEX, PEX5L, UBE2Q2P2, TPTE2P6, COL19A1, AP3B2, OFD1P6Y, IGSF5, ZNF550, RP11-454P7.3, SLITRK5, CCDC148, ZNF540, FAM187B2P, PABPC5, WHAMMP3, ZNF625, SMIM31, COX7BP2, ANKRD20A17P,
ZC3H12B, PDXDC2P, RP11-1023L17.1, BRD3OS, RP3-391O22.3, CYP17A1, FAR2P3, CEACAM22P, SUGT1P3, BMS1P2, KRTAP5-11, AC068279.3, ERICH6, R3HDML, SNAPC5P1, NR2E3, H1-12P, ACSM5, FAM238B, RP11-77K12.5, VENTXP4, GRIN2A, NDUFV2P1, FGF14, CHFR,
KHDRBS2, ULK4P1, EFR3B, CCDC127, CR848007.2, SLC19A4P, ZNF969P, C2orf92, RP11-505K9.4, MYO1H, CH17-472G23.2, LRRC77P, OR56B4, RP11-515E23.1, RP11-134G8.6, TMEM239, PZP2P, PYY2, RPL23AP34, RBBP4P2, KCNE4, IFT38, RP11-6B6.3, RP11-215A19.2, UPK1A,
RPS10P5, LGALS17A, SEC22B, RP11-206L10.8, SIGLEC8, CHST6, SHISAL2A, RP11-472I20.5, EFHB, VSTM4, SMIM8, NOS2P3, OR7E126P, DNM1P51, PARGP1, SVOP, RP11-264F23.1, MTND2P31, CYP4F23P, RP11-756A22.7, RP11-209M4.1, ANKRD20A19P, FKBP4P1, BX004987.1, ASS1P1,
TRIM26BP, TCERG1L, C2orf80, OR14A2, HMGN2P27, CD99P1, ZNF548, ZNF19, RPL5P5, PDE4DIPP4, BMS1P4, CCDC163, SSPOP, CAMK2A, RP4-803A2.2, ZNF675, RP11-586D19.1, HTR2A, MAGI2, ZNF705A, RP11-848G14.2, AMN1, TIRAP, RP5-875O13.6, ADRB3
